Organism: Homo sapiens
Source: DisGeNET, all sources
Class: Anatomical Abnormality

Score 0.1 to 0.3 (212):
PMP22, ATP1A3, DNM2, FGFR1, CUL4B, AARS1, ACTA1, BIN1, ATP1A1, ATP6V1B2, ATP7A, CAPN1, CAV3, CHAT, COL13A1, COX6A1, DCC, DYNC1H1, DUSP6, EGR2, EZH2, FBN1, FGF8, FGF14, FXN,
B4GALNT1, GARS1, GBA1, GCH1, GJB1, GJB2, GRIN2A, HADHA, HADHB, HARS1, HINT1, HSD17B4, HSPB1, HSPD1, IDS, IDUA, IFRD1, ANOS1, KARS1, KCNH1, KIF5A, L1CAM, LAMP2, LBR, LMNA,
MECP2, MME, MMP2, MPV17, MPZ, MRE11, MT-TW, MYH7, MYO9A, NEB, NEFH, NEFL, OPA1, PCNA, CHMP1A, PDK3, PEX7, PEX10, PHYH, PLP1, PMP2, PODXL, POLG, PRPS1, PEX5,
ALDH18A1, RET, RTN2, RYR1, SLC6A8, SLC18A3, SLC25A1, SNAP25, SOX10, SPAST, SPG7, VAMP1, TACR3, TH, TPM2, TPM3, TTN, TTPA, UBE2A, UCHL1, VCP, WARS1, PCGF2, RAB7A, AAAS,
GAN, USP9X, DYSF, PDXK, EED, HESX1, FGF17, SYNJ1, AIFM1, CTDP1, SLC33A1, RAB11B, HS6ST1, CYP7B1, LITAF, BAG3, DNAJC6, RUSC2, WASHC5, MFN2, MAFB, DNM1L, PQBP1, SIGMAR1, SPEG,
KLHL41, SEMA3A, FBLN5, SPTLC1, ERLIN2, CHP1, PNKP, MORC2, SETX, KIF1B, IQSEC2, SPART, VPS13A, TRIM2, SYNE1, ZFYVE26, SUZ12, PIGN, FLRT3, FLRT1, SIN3A, NSMF, ABHD12, ZBTB20, SACS,
HSPB8, BSCL2, GMPPA, DCAF8, DHH, ATL1, REEP2, GDAP1, IL17RD, APTX, ANO10, MSTO1, VPS13D, CHD7, WDR11, TDP1, HDAC8, COQ8A, GJC2, PLEKHG5, ALS2, GBA2, PRX, TRPV4, GNB4,
SLC5A7, PROK2, TRAPPC11, IFIH1, NSD1, INF2, KLC2, REEP1, COA7, SH3TC2, PYROXD1, OPA3, SPG11, DDHD1, SBF2, SPRY4, LAS1L, C19orf12, KISS1R, MYPN, WDR73, REPS1, LRSAM1, SLC25A46, FDX2,
NLRP3, FGD4, NIPA1, SYT2, PROKR2, B3GLCT, IBA57, CCDC141, AGRN, FEZF1, KBTBD13, CHCHD10

Score below 0.1, mostly text-mined (1):
- MTMR2 (myotubularin related protein 2)

Disease: Talipes cavus
UMLS: C0039273
